RNASEK (Homo sapiens): relations recorded in curated interaction databases

RNASEK interacts with ARV1 (IntAct/BioGRID) [PMID 32296183]; ATP13A1 (IntAct/BioGRID) [PMID 32296183]; BNIP3 (IntAct/BioGRID) [PMID 32296183]; CYSLTR2 (IntAct/BioGRID) [PMID 28298427]; FIS1 (IntAct/BioGRID) [PMID 32296183]; FXYD6 (IntAct/BioGRID) [PMID 32296183]; GIMAP5 (IntAct/BioGRID) [PMID 32296183]; HMOX2 (IntAct/BioGRID) [PMID 32296183]; LRCH4 (IntAct/BioGRID) [PMID 32296183]; MEP1B (IntAct) [PMID 27180358]; NINJ2 (IntAct/BioGRID) [PMID 32296183]; RTP2 (IntAct/BioGRID) [PMID 32296183]; SEC22A (IntAct/BioGRID) [PMID 32296183]; SERF1A (IntAct/BioGRID) [PMID 32296183]; SERF1B (IntAct/BioGRID) [PMID 32296183]; SERP2 (IntAct/BioGRID) [PMID 32296183]; SMAGP (IntAct/BioGRID) [PMID 32296183]; STX8 (IntAct/BioGRID) [PMID 32296183]; TAAR1 (IntAct/BioGRID) [PMID 28298427]; TIMM23 (IntAct/BioGRID) [PMID 32296183]; TMEM203 (IntAct/BioGRID) [PMID 32296183]; TMEM222 (IntAct/BioGRID) [PMID 32296183]; TMEM60 (IntAct/BioGRID) [PMID 32296183]; TREX1 (IntAct/BioGRID) [PMID 32296183]; TRIM25 (BioGRID) [PMID 29117863].
RNASEK interacts with VAPB (IntAct/BioGRID) [PMID 32296183]; VTI1B (IntAct/BioGRID) [PMID 32296183]; ZDHHC21 (IntAct/BioGRID) [PMID 32296183].
RNASEK is in a complex with ATP6AP1 (IntAct) [PMID 14681455, 32001091, 33065002]; ATP6AP2 (IntAct) [PMID 14681455, 32001091, 33065002]; ATP6V0A1 (IntAct) [PMID 14681455, 32001091, 33065002]; ATP6V0A2 (IntAct) [PMID 14681455, 32001091, 33065002]; ATP6V0A4 (IntAct) [PMID 14681455, 32001091, 33065002]; ATP6V0B (IntAct) [PMID 14681455, 32001091, 33065002]; ATP6V0C (IntAct) [PMID 14681455, 32001091, 33065002]; ATP6V1A (IntAct) [PMID 14681455, 32001091, 33065002]; ATP6V1D (IntAct) [PMID 14681455, 32001091, 33065002]; ATP6V1F (IntAct) [PMID 14681455, 32001091, 33065002]; ATP6V1H (IntAct) [PMID 14681455, 32001091, 33065002]; TCIRG1 (IntAct) [PMID 14681455, 32001091, 33065002].